platelet-derived growth factor alpha-receptor activity
Homo sapiens, Gene Ontology annotations

Combining with platelet-derived growth factor isoform PDGF-AA, PDGF-BB or PDGF-AB to initiate a change in cell activity.

Identifier: GO:0005018
Synonyms: alphaPDGF receptor activity; PDGF alpha-receptor activity
Parent terms: is a platelet-derived growth factor receptor activity
Aspect: molecular function
Evidence codes: IBA biological aspect of ancestor; IDA direct assay; IEA electronic annotation; IMP mutant phenotype; NAS non-traceable author statement

Genes annotated directly (1):
- PDGFRA (platelet derived growth factor receptor alpha): enables, IDA PMID:10806482; IDA PMID:2536956; IMP PMID:2554309; IDA PMID:8188664; 2 more

Complexes and other annotated entities (1):
- PDGF receptor alpha - PDGF-AA complex: enables, NAS PMID:11297552
